# GO0001947 heart looping

Organism: Rattus norvegicus
Source: miEAA, miRWalk GO mature

microRNAs (3):
rno-miR-1-3p rno-miR-23b-3p rno-miR-34a-5p
